ABR1 (AT5G64750)
Arabidopsis thaliana, AGRIS AtRegNet

DAP-seq targets, PMID 27203113 (2198):
4CL1, 4CL5, 4CL8, AAE3, AAE5, AAP6, AAT, ABCA2, ABCA4, ABCB11, ABCB12, ABCB15, ABCB3, ABCF1, ABCG11, ABCG22, ABCG25, ABCG26, ABCG31, ABCG32, ABCG8, ABCI7, ABF1, ABI4, ABI5,
ABO5, ABS2, ACA10, ACBP2, ACC1, ACD1, ACD11, ACDO1, ACX2, ADF5, ADS1, ADSS, ADT5, ADT6, AFH14, AFR, AGD6, AGL39, AGL80, AGO1, AGO2, AGO3, AGP1, AGP20, AGP21,
AGP4, AGT2, AHL1, AHL19, AHL22, AIL5, AIR12, AK-HSDH II, AKINBETA1, AKN2, AlaAT1, ALATS, ALIS1, AMP1, AMT1;3, AMT2, AN, ANK1, ANT, ANT1, AOR, AP4.3A, APC6, APC8, APL,
APRR2, APY2, ARC6, ARF10, ARGAH2, ARGOS, ARO2, ARP6, ARR4, AS2, ASA1, ASA2, ASHR2, ASIL2, AT-HSFB2B, AT1G01180, AT1G01453, AT1G01540, AT1G01810, AT1G01910, AT1G01980, AT1G01990, AT1G02060, AT1G02110, AT1G02150,
AT1G02370, AT1G02391, AT1G02660, AT1G02700, AT1G02810, AT1G03260, AT1G03365, AT1G03687, AT1G03730, AT1G03830, AT1G04000, AT1G04360, AT1G04445, AT1G04800, AT1G04930, AT1G05020, AT1G05070, AT1G05270, AT1G05291, AT1G06880, AT1G06900, AT1G07135, AT1G07280, AT1G07473, AT1G07728,
AT1G08050, AT1G08210, AT1G08315, AT1G09010, AT1G09520, AT1G09750, AT1G10020, AT1G10280, AT1G10320, AT1G10350, AT1G10585, AT1G10770, AT1G10880, AT1G11145, AT1G11220, AT1G11360, AT1G11540, AT1G11930, AT1G12030, AT1G12250, AT1G12320, AT1G12380, AT1G12500, AT1G12570, AT1G12630,
AT1G12810, AT1G13370, AT1G13609, AT1G13610, AT1G13670, AT1G13820, AT1G14330, AT1G14345, AT1G14730, AT1G14780, AT1G14910, AT1G15140, AT1G15165, AT1G15230, AT1G15400, AT1G15710, AT1G15800, AT1G15830, AT1G15840, AT1G15900, AT1G16445, AT1G16500, AT1G16510, AT1G16650, AT1G16870,
AT1G17160, AT1G17430, AT1G17620, AT1G18280, AT1G18680, AT1G19020, AT1G19110, AT1G19210, AT1G19230, AT1G19620, AT1G20290, AT1G20310, AT1G20370, AT1G20490, AT1G20740, AT1G20910, AT1G21010, AT1G21140, AT1G21327, AT1G21350, AT1G21440, AT1G21500, AT1G21580, AT1G21770, AT1G22030,
AT1G22460, AT1G22540, AT1G22550, AT1G22610, AT1G22882, AT1G23000, AT1G23170, AT1G23205, AT1G23300, AT1G23390, AT1G23590, AT1G24310, AT1G24530, AT1G25400, AT1G25510, AT1G25550, AT1G26090, AT1G26200, AT1G26290, AT1G26730, AT1G27040, AT1G27050, AT1G27090, AT1G27210, AT1G27590,
AT1G27670, AT1G27880, AT1G27930, AT1G28390, AT1G28395, AT1G28530, AT1G28630, AT1G29090, AT1G29195, AT1G29660, AT1G29790, AT1G30730, AT1G30740, AT1G30760, AT1G30780, AT1G30795, AT1G30800, AT1G31310, AT1G31450, AT1G31660, AT1G31780, AT1G32172, AT1G32190, AT1G32420, AT1G32570,
AT1G32760, AT1G32920, AT1G33110, AT1G33250, AT1G33430, AT1G34150, AT1G34200, AT1G34580, AT1G35780, AT1G36980, AT1G37933, AT1G42430, AT1G43245, AT1G44191, AT1G44224, AT1G44414, AT1G45110, AT1G47470, AT1G47900, AT1G48200, AT1G48610, AT1G48750, AT1G48960, AT1G49260, AT1G49580,
AT1G49900, AT1G50270, AT1G51370, AT1G51540, AT1G51580, AT1G51990, AT1G52087, AT1G52140, AT1G52750, AT1G53610, AT1G53620, AT1G53645, AT1G53760, AT1G53785, AT1G54200, AT1G54590, AT1G55890, AT1G56140, AT1G56145, AT1G56190, AT1G56500, AT1G57770, AT1G57850, AT1G59710, AT1G60200,
AT1G61260, AT1G61930, AT1G62050, AT1G62422, AT1G62970, AT1G62981, AT1G63040, AT1G63550, AT1G63560, AT1G63830, AT1G63850, AT1G63980, AT1G64107, AT1G64180, AT1G64380, AT1G64450, AT1G64500, AT1G64530, AT1G64560, AT1G64590, AT1G65070, AT1G65230, AT1G65710, AT1G65760, AT1G66130,
AT1G66480, AT1G66610, AT1G66820, AT1G66890, AT1G66920, AT1G67000, AT1G67035, AT1G67328, AT1G67340, AT1G67460, AT1G67570, AT1G67700, AT1G67792, AT1G67860, AT1G67865, AT1G67890, AT1G68110, AT1G68200, AT1G68440, AT1G68500, AT1G69900, AT1G70000, AT1G70470, AT1G70620, AT1G70750,
AT1G71170, AT1G71180, AT1G71710, AT1G71850, AT1G72210, AT1G72270, AT1G72290, AT1G72530, AT1G72790, AT1G72800, AT1G72810, AT1G73110, AT1G73320, AT1G73480, AT1G73550, AT1G73560, AT1G73710, AT1G73885, AT1G74330, AT1G74780, AT1G75000, AT1G75050, AT1G75230, AT1G75590, AT1G75610,
AT1G75900, AT1G75960, AT1G76270, AT1G76380, AT1G76600, AT1G76878, AT1G77122, AT1G77200, AT1G77550, AT1G77790, AT1G77855, AT1G78210, AT1G78230, AT1G78310, AT1G78410, AT1G78620, AT1G78810, AT1G78910, AT1G78995, AT1G79020, AT1G79070, AT1G79245, AT1G79420, AT1G79630, AT1G79915,
AT1G80030, AT1G80130, AT1G80180, AT1G80325, AT1G80450, AT1G80470, AT1G80540, AT1G80610, AT1G80850, AT2G01008, AT2G01023, AT2G01220, AT2G01275, AT2G01410, AT2G01480, AT2G01610, AT2G02061, AT2G02148, AT2G02370, AT2G02410, AT2G02570, AT2G03240, AT2G04090, AT2G04100, AT2G04190,
AT2G04790, AT2G05580, AT2G05790, AT2G05800, AT2G05812, AT2G05920, AT2G06822, AT2G07704, AT2G07811, AT2G08986, AT2G10260, AT2G11350, AT2G11890, AT2G12462, AT2G13422, AT2G13440, AT2G14760, AT2G15420, AT2G15440, AT2G15580, AT2G15630, AT2G16050, AT2G16200, AT2G16710, AT2G17033,
AT2G17860, AT2G18245, AT2G18820, AT2G18900, AT2G19180, AT2G19572, AT2G19660, AT2G20050, AT2G20230, AT2G20350, AT2G20560, AT2G20920, AT2G21290, AT2G21780, AT2G22270, AT2G22590, AT2G22600, AT2G22660, AT2G23060, AT2G23390, AT2G23540, AT2G23672, AT2G23690, AT2G24020, AT2G24395,
AT2G24420, AT2G25130, AT2G25312, AT2G25560, AT2G25760, AT2G25790, AT2G25800, AT2G26135, AT2G27080, AT2G27130, AT2G27180, AT2G27260, AT2G27310, AT2G27580, AT2G27830, AT2G28450, AT2G28600, AT2G28780, AT2G28810, AT2G28920, AT2G29670, AT2G29810, AT2G30300, AT2G30320, AT2G30550,
AT2G30620, AT2G31018, AT2G31410, AT2G31585, AT2G31920, AT2G31990, AT2G32150, AT2G32415, AT2G32600, AT2G33000, AT2G33140, AT2G33180, AT2G33250, AT2G33320, AT2G33550, AT2G33793, AT2G33847, AT2G34010, AT2G34355, AT2G34510, AT2G34540, AT2G34585, AT2G34740, AT2G34810, AT2G34970,
AT2G35040, AT2G35075, AT2G35260, AT2G35390, AT2G35430, AT2G35540, AT2G35570, AT2G35640, AT2G35920, AT2G35945, AT2G36030, AT2G36220, AT2G36320, AT2G36480, AT2G37000, AT2G37110, AT2G37400, AT2G37530, AT2G37950, AT2G38070, AT2G38090, AT2G38100, AT2G38240, AT2G38330, AT2G39640,
AT2G39870, AT2G39980, AT2G40020, AT2G40240, AT2G40400, AT2G40760, AT2G41130, AT2G41225, AT2G41410, AT2G41750, AT2G41770, AT2G41810, AT2G41905, AT2G42040, AT2G42150, AT2G42650, AT2G43480, AT2G44130, AT2G44255, AT2G44578, AT2G44600, AT2G44735, AT2G44820, AT2G44925, AT2G44940,
AT2G45040, AT2G45315, AT2G45460, AT2G45600, AT2G45620, AT2G45630, AT2G45685, AT2G45750, AT2G46360, AT2G46490, AT2G46730, AT2G46900, AT2G46915, AT2G46930, AT2G46995, AT2G47310, AT2G47360, AT2G47480, AT2G47550, AT2G47560, AT2G47844, AT2G47970, AT2G48030, AT2G48080, AT2G48160,
AT3G01450, AT3G01490, AT3G01630, AT3G01705, AT3G01730, AT3G01750, AT3G01850, AT3G02420, AT3G02640, AT3G02740, AT3G03000, AT3G03180, AT3G03240, AT3G03550, AT3G03680, AT3G03890, AT3G04050, AT3G04140, AT3G04600, AT3G04640, AT3G04930, AT3G05545, AT3G05570, AT3G05937, AT3G06130,
AT3G06570, AT3G06750, AT3G06770, AT3G06780, AT3G07120, AT3G07230, AT3G07310, AT3G07340, AT3G07510, AT3G07540, AT3G07565, AT3G07700, AT3G07910, AT3G08030, AT3G08530, AT3G08630, AT3G08640, AT3G08680, AT3G09000, AT3G09030, AT3G09060, AT3G09160, AT3G09180, AT3G09430, AT3G09540,
AT3G09580, AT3G09630, AT3G10130, AT3G10350, AT3G10470, AT3G10530, AT3G10720, AT3G10760, AT3G10986, AT3G11130, AT3G11420, AT3G11580, AT3G11640, AT3G11690, AT3G11964, AT3G12050, AT3G12260, AT3G12502, AT3G13140, AT3G13175, AT3G13700, AT3G13760, AT3G13780, AT3G13882, AT3G13965,
AT3G14067, AT3G14075, AT3G14240, AT3G14480, AT3G15040, AT3G15110, AT3G15200, AT3G15300, AT3G15530, AT3G15590, AT3G15640, AT3G15780, AT3G16175, AT3G16280, AT3G16350, AT3G16510, AT3G16840, AT3G17090, AT3G17100, AT3G17460, AT3G17720, AT3G17830, AT3G17950, AT3G18145, AT3G18190,
AT3G18230, AT3G18235, AT3G18310, AT3G18360, AT3G18930, AT3G18950, AT3G19100, AT3G19120, AT3G19400, AT3G19440, AT3G19480, AT3G20015, AT3G20160, AT3G20170, AT3G20640, AT3G20978, AT3G20990, AT3G21040, AT3G21215, AT3G21290, AT3G21300, AT3G21352, AT3G22072, AT3G22440, AT3G22968,
AT3G22970, AT3G23170, AT3G23940, AT3G24040, AT3G24600, AT3G24750, AT3G25030, AT3G25240, AT3G25430, AT3G25590, AT3G25600, AT3G25700, AT3G25805, AT3G25950, AT3G26130, AT3G26510, AT3G26590, AT3G26610, AT3G26700, AT3G26720, AT3G26750, AT3G26775, AT3G26920, AT3G26950, AT3G27130,
AT3G27330, AT3G27416, AT3G27420, AT3G27770, AT3G28270, AT3G28330, AT3G28720, AT3G28950, AT3G29300, AT3G29330, AT3G30380, AT3G30715, AT3G30750, AT3G32455, AT3G33055, AT3G33058, AT3G33103, AT3G33575, AT3G41761, AT3G41979, AT3G42660, AT3G42860, AT3G43110, AT3G43520, AT3G43540,
AT3G43660, AT3G44140, AT3G44150, AT3G44326, AT3G44400, AT3G44610, AT3G44950, AT3G45020, AT3G45230, AT3G45770, AT3G45900, AT3G46080, AT3G46370, AT3G46570, AT3G47050, AT3G47380, AT3G47830, AT3G47890, AT3G48240, AT3G48490, AT3G48510, AT3G48800, AT3G48960, AT3G48980, AT3G49220,
AT3G49350, AT3G49370, AT3G49490, AT3G49640, AT3G49820, AT3G49890, AT3G49900, AT3G49950, AT3G50140, AT3G50390, AT3G50590, AT3G50790, AT3G50800, AT3G50880, AT3G51290, AT3G51450, AT3G51560, AT3G51660, AT3G51870, AT3G52105, AT3G52440, AT3G52470, AT3G52605, AT3G52710, AT3G52730,
AT3G52760, AT3G52860, AT3G52870, AT3G52960, AT3G53040, AT3G53075, AT3G53380, AT3G53630, AT3G53840, AT3G53950, AT3G54270, AT3G54290, AT3G54390, AT3G54510, AT3G54630, AT3G55390, AT3G55420, AT3G55430, AT3G55690, AT3G55720, AT3G55840, AT3G56810, AT3G57210, AT3G57500, AT3G57540,
AT3G57830, AT3G57990, AT3G58020, AT3G58140, AT3G58450, AT3G58610, AT3G58630, AT3G58660, AT3G58760, AT3G59052, AT3G59068, AT3G59300, AT3G59630, AT3G59940, AT3G59980, AT3G60110, AT3G60200, AT3G60270, AT3G60320, AT3G60410, AT3G60780, AT3G60897, AT3G60966, AT3G61020, AT3G61185,
AT3G61260, AT3G61340, AT3G61490, AT3G61550, AT3G61678, AT3G61820, AT3G61870, AT3G61920, AT3G62140, AT3G62570, AT3G62620, AT3G62710, AT3G63390, AT4G00305, AT4G00390, AT4G00890, AT4G01328, AT4G01410, AT4G01730, AT4G02100, AT4G02360, AT4G02370, AT4G02820, AT4G02940, AT4G03100,
AT4G03150, AT4G03460, AT4G03890, AT4G04925, AT4G05090, AT4G06650, AT4G06700, AT4G08330, AT4G08867, AT4G09830, AT4G10170, AT4G10950, AT4G11211, AT4G11300, AT4G11745, AT4G11870, AT4G12050, AT4G12060, AT4G12135, AT4G12450, AT4G12950, AT4G13000, AT4G13100, AT4G13270, AT4G13330,
AT4G13370, AT4G13720, AT4G14301, AT4G14720, AT4G14730, AT4G14820, AT4G14970, AT4G15080, AT4G15810, AT4G15820, AT4G16140, AT4G16190, AT4G16267, AT4G16563, AT4G16750, AT4G16790, AT4G17440, AT4G17453, AT4G17540, AT4G17680, AT4G17790, AT4G17810, AT4G17840, AT4G17915, AT4G17975,
AT4G18570, AT4G18650, AT4G18670, AT4G18900, AT4G19390, AT4G19830, AT4G20250, AT4G20390, AT4G20820, AT4G21437, AT4G22030, AT4G22066, AT4G22290, AT4G22360, AT4G22720, AT4G22770, AT4G22810, AT4G22830, AT4G23530, AT4G23870, AT4G24050, AT4G24110, AT4G24160, AT4G24200, AT4G24231,
AT4G24610, AT4G24760, AT4G24970, AT4G25170, AT4G25320, AT4G25433, AT4G25770, AT4G26310, AT4G26542, AT4G26830, AT4G27240, AT4G27250, AT4G27350, AT4G28020, AT4G28990, AT4G29030, AT4G29240, AT4G29250, AT4G29310, AT4G29590, AT4G29630, AT4G29640, AT4G29905, AT4G29960, AT4G30097,
AT4G30230, AT4G30370, AT4G30390, AT4G31010, AT4G31250, AT4G31430, AT4G31620, AT4G32030, AT4G32290, AT4G32785, AT4G32920, AT4G33440, AT4G33970, AT4G34215, AT4G34265, AT4G34310, AT4G34320, AT4G34480, AT4G34910, AT4G35070, AT4G35240, AT4G35610, AT4G35730, AT4G35750, AT4G36750,
AT4G36988, AT4G37250, AT4G37380, AT4G37660, AT4G37895, AT4G37900, AT4G38040, AT4G38552, AT4G38710, AT4G38760, AT4G39230, AT4G39240, AT4G39700, AT4G39952, AT4G40070, AT5G01010, AT5G01170, AT5G01230, AT5G01790, AT5G02430, AT5G02530, AT5G02590, AT5G02850, AT5G03110, AT5G03380,
AT5G03460, AT5G03620, AT5G03660, AT5G03837, AT5G04050, AT5G04170, AT5G04480, AT5G04500, AT5G04760, AT5G04880, AT5G04970, AT5G05090, AT5G05230, AT5G05910, AT5G06050, AT5G06110, AT5G06280, AT5G06380, AT5G07315, AT5G07360, AT5G07572, AT5G07590, AT5G08240, AT5G08400, AT5G08540,
AT5G08720, AT5G09390, AT5G09560, AT5G09620, AT5G09850, AT5G09976, AT5G10060, AT5G10625, AT5G10700, AT5G10770, AT5G11230, AT5G11310, AT5G11350, AT5G11416, AT5G11550, AT5G11840, AT5G12010, AT5G12190, AT5G12340, AT5G13100, AT5G13340, AT5G13590, AT5G13720, AT5G13760, AT5G14011,
AT5G14110, AT5G14230, AT5G14370, AT5G14440, AT5G14690, AT5G14720, AT5G14730, AT5G15060, AT5G16040, AT5G16200, AT5G16235, AT5G16340, AT5G16350, AT5G16740, AT5G16860, AT5G17040, AT5G17070, AT5G17350, AT5G17540, AT5G17560, AT5G17670, AT5G17830, AT5G17980, AT5G18180, AT5G18350,
AT5G19050, AT5G19090, AT5G19095, AT5G19100, AT5G19110, AT5G19170, AT5G19290, AT5G19340, AT5G19370, AT5G19570, AT5G19930, AT5G20000, AT5G20110, AT5G20740, AT5G20870, AT5G21020, AT5G21100, AT5G21280, AT5G21960, AT5G22150, AT5G22310, AT5G22340, AT5G22580, AT5G22730, AT5G22850,
AT5G22870, AT5G23100, AT5G23170, AT5G23575, AT5G23680, AT5G23850, AT5G23870, AT5G23920, AT5G24230, AT5G24318, AT5G24430, AT5G24490, AT5G24500, AT5G24570, AT5G24580, AT5G25265, AT5G25450, AT5G25800, AT5G25940, AT5G26010, AT5G26180, AT5G26330, AT5G26622, AT5G26960, AT5G27370,
AT5G27400, AT5G27410, AT5G27690, AT5G27860, AT5G27980, AT5G27990, AT5G28040, AT5G28300, AT5G31787, AT5G31804, AT5G31821, AT5G32470, AT5G34854, AT5G35170, AT5G35660, AT5G35930, AT5G35970, AT5G36210, AT5G37445, AT5G37670, AT5G38197, AT5G38212, AT5G38300, AT5G38370, AT5G38460,
AT5G38830, AT5G38980, AT5G38990, AT5G39020, AT5G39785, AT5G39995, AT5G40040, AT5G40150, AT5G40720, AT5G41400, AT5G41612, AT5G41620, AT5G41760, AT5G41800, AT5G41940, AT5G42250, AT5G43020, AT5G43530, AT5G43590, AT5G43870, AT5G44060, AT5G44080, AT5G44170, AT5G44260, AT5G44350,
AT5G44540, AT5G44570, AT5G44760, AT5G45030, AT5G45180, AT5G45200, AT5G46390, AT5G46595, AT5G46730, AT5G47050, AT5G47090, AT5G47550, AT5G48360, AT5G48590, AT5G49138, AT5G49555, AT5G49560, AT5G49840, AT5G49920, AT5G50000, AT5G50350, AT5G50360, AT5G50450, AT5G50860, AT5G51150,
AT5G51260, AT5G51770, AT5G51910, AT5G51920, AT5G52030, AT5G52050, AT5G52660, AT5G53030, AT5G53270, AT5G53440, AT5G53800, AT5G54100, AT5G54300, AT5G54540, AT5G54585, AT5G54870, AT5G55060, AT5G55180, AT5G55460, AT5G55507, AT5G55580, AT5G56880, AT5G56980, AT5G57070, AT5G57080,
AT5G57290, AT5G57391, AT5G57410, AT5G57710, AT5G57770, AT5G58210, AT5G58400, AT5G58520, AT5G58610, AT5G58680, AT5G58900, AT5G59070, AT5G59170, AT5G59770, AT5G60060, AT5G60460, AT5G60470, AT5G60680, AT5G60700, AT5G60800, AT5G60840, AT5G61180, AT5G61412, AT5G61490, AT5G61495,
AT5G61550, AT5G61560, AT5G61610, AT5G61865, AT5G62065, AT5G62080, AT5G62210, AT5G62280, AT5G62580, AT5G62650, AT5G62720, AT5G62730, AT5G62820, AT5G62865, AT5G62930, AT5G63380, AT5G63690, AT5G64230, AT5G64320, AT5G64420, AT5G64430, AT5G64710, AT5G65100, AT5G65180, AT5G65340,
AT5G65480, AT5G65570, AT5G65660, AT5G65860, AT5G65990, AT5G66070, AT5G66440, AT5G66558, AT5G66560, AT5G66580, AT5G66770, AT5G66810, AT5G66860, AT5G67000, AT5G67010, AT5G67170, AT5G67290, AT5G67411, AT5G67430, AT5G67540, ATAF1, ATB' ALPHA, ATH9, ATHB13, ATL2,
ATL5, ATLP-1, ATNTT2, ATPD, ATPI4K ALPHA, ATPMEPCRB, ATPMEPCRD, ATRER1C1, ATS1, ATS2, AtS40-3, AUF1, AUG7, AUX1, AVA-P4, AZG1, B73, BAG1, BAP2, BAT1, BBX12, BBX14, BBX16, BBX18, BBX19,
BBX26, BCAT3, BEH3, BEL1, BEN1, BGAL10, BGAL14, BGAL16, BGAL8, BGLU46, BIO1, BKI1, BLH2, BLH4, BMY2, BOP1, BPC5, BRI1, BRXL4, BSK1, BSK10, BSL2, BST1, BXL3, BZIP60,
BZIP61, C/VIF2, CalS7, CAMBP25, CAO, CAT6, CAT7, CAX1, CAX2, CBF1, CBF2, CBF4, CBSX4, CCB3, CCD7, CCR1, CCS, CDA1, CDC48C, CEJ1, CEL3, CHC1, ChiC, CHLM, CHR42,
CHX16, CHX20, CID11, CIL, CIPK16, CIPK18, CIPK22, CIPK25, CIPK4, CIPK5, CIPK7, ckl12, CKX2, CKX3, CKX4, CKX7, CLE17, CLH1, CLT3, CMPG2, CNGC4, COAD, COL5, COPT3, COPT5,
COX10, CP33, CPD, cpHsc70-1, CPK13, CPK16, cPT4, CRF1, CRF2, CRF5, CRF6, CRF7, CRF9, CRK29, CRY3, CSDP1, CSLC12, CSLD4, CSLE1, CSN6A, CTR1, CUC2, CWINV5, CXIP1, CYCD2;1,
CYCD5;1, CYP38, CYP71B21, CYP735A2, CYP78A9, CYP81D4, CYP81D5, CYP81F2, CYP81F3, CYP86A7, CYP86B1, CYP89A3, CYP91A2, CYP94B3, DAA1, DAD1, DAU2, DCI1, DCP5, DDF1, DEAR2, DEAR3, DEG1, DGD1, DHAR3,
DHNAT2, DHS1, DIC2, DIC3, DIN11, DJ1F, DPA4, DREB1A, DRS1, E2F3, EBP, EC1.5, ECI1, ECP63, ECT5, EDA8, EDD1, EDL1, EDL3, EDS16, eIFiso4G2, ELC-Like, ELF7, EMB1135, EMB1144,
emb1796, EMB2219, EMB2369, emb2737, EMB2752, EMB2766, EMB3131, EMB3135, ENODL17, ENODL19, ENODL6, EPF2, ERD5, ERF-1, ERF1, ERF10, ERF11, ERF12, ERF2, ERF38, ERF4, ERF6, ERF8, ESE1, EXL2,
EXL3, EXL5, EXLA2, EXO70B2, EXO70D3, EXP3, EXPA12, EXPA14, EXPA15, EXPA16, EXPA5, EXPB1, F8H, FAC1, FANCM, FAP1, FBA4, FBH4, FBL17, FBS4, FER1, FH4, FH6, FIP2, FLA1,
FLA10, FLA17, FLA2, FLA8, FLS1, FOLT1, FP3, FRB1, FRI, FRUCT5, FT, FTRA1, ftsh10, FUM1, G1, G3Pp4, GAE5, GAE6, GAI, GALS1, GALS2, GAMMA-TIP, GAMT1, GATA1, GATA2,
GATA9, GATL2, GATL3, GATL5, GATL6, GATL7, GAUT3, GCR1, GDPD4, GDU1, GEA6, GEK1, GGPS4, GGPS6, GH9A1, GH9B1, GH9B13, GH9B8, GH9C2, GIK, GL22, GL3, GLDP2, GLK2, GLT1,
GLY1, GP ALPHA 1, GPAT5, GPAT6, GPP1, GPT, GPT1, GR, GRP2, GRP23, GRP2B, GRP7, GSL05, GSL1, GSTU13, GT18, GT2, GTE7, GTL1, HAG1, HAI1, HAM2, HAM3, HAT3.1, HAT9,
HB-7, HB22, HB23, HB25, HB27, HB33, HB34, HB5, HB6, HCEF1, HCF243, HDG1, HEB1, HEC1, HEC2, HEC3, HHP3, HIT3, HKL1, HKL3, HLS1, HMT-1, HOG1, HON5, HOS3-1,
HRD, HSD5, HSF1, HSF4, HSFB4, HSK, HSL2, HUA1, HVA22E, HVA22K, HYR1, IAA13, IAR4, IBR10, ICK1, ICK3, ICL, IM, IMD1, IMD2, IMD3, INT2, IPT5, IPT6, IQD19,
iqd21, IQD22, IQD25, IQD27, iqd8, IRE1A, IRT2, IRX15-L, JAZ6, JLO, JMJD5, JP630, JRG21, KCO5, KCS2, KCS5, KDTA, KEA2, KLCR1, KNAT3, KNAT4, KNAT7, KRP2, KRP6, KT5,
KUF1, KUP11, LAC10, LACS6, LARP1b, LARP1c, LARP6c, LBD11, LBD18, LBD20, LBD37, LBD4, LCBK2, LDL1, LEC2, LFY, LGO, LGT9, LHT7, LIG1, LOH1, LPA1, LPA3, LRP1, LRX2,
LRX3, LSH1, LSP1, LSU3, LTA2, LTI65, LTL1, LTP, LTPG2, LUL4, LYK5, LZF1, MAA3, MAKR3, MAMI, MAP18, MAP1D, MAP65-8, MAP70-1, MAPKKK15, MAPKKK16, MAPKKK18, MAPKKK19, MAPKKK20, MBF1B,
MC2, MC3, MCM4, MCM5, MED22B, MED6, MEE23, MEE32, MEE59, MEE9, MES15, MGL, MGP3, MGT4, MIF2, MIF3, Mik, MIOX2, MIR169i, MIR172b, MIR447a, MIR777, MIZ1, MKK9, MKS1,
MLO12, MRPL11, mSFC1, MSL6, mtACP3, mtLPD2, MTM1, MTO1, MTR4, MURE, MYB0, MYB102, MYB112, MYB12, MYB120, MYB34, MYB3R-4, MYB70, MYB73, MYB9, MYBL2, MYBR1, MYR1, NAC075, NADP-ME4,
NAGK, NAM, NANA, NAP7, NAT12, NBP35, NCED2, NCED3, NCED5, NCED9, NDL1, NDPK2, NDT1, NEF1, NF-YB11, NF-YB5, NF-YC13, NF-YC6, NF-YC7, NFU2, NHD1, NHL2, NHL3, NIA2, NIT4,
NOA1, NPR1, NPX1, NRAMP1, NRB4, NRT1.1, NRT2.4, NRT2.5, NRT2.7, NTRA, NTRB, NTT, NUDX23, NUP1, NVL, OBP4, OFP1, OFP12, OFP13, OFP15, OFP16, OFP7, OPCL1, OPT6, ORA47,
OTP43, P5CS1, PAA1, PAB3, PAB5, PAB8, PAD4, PAE1, PAL2, PAO3, PAP2, PAP23, PAP9, PARVUS, PBRP, PC1, PCFS4, PCNA1, PD1, PDCB4, PDE331, PDIL1-3, PDIL1-6, PDLP1, PDS1,
PDX1.1, PDX2, PE11, pEARLI4, PEP, PER64, PERK13, PERK14, PERK5, PERK8, PERK9, PEX5, PEX7, PFI, PFK2, PG1, PG2, PGDH, PGP1, PHB3, PHOT1, Phox4, PHS1, PHT4;2, PHT4;3,
PIF3, PIF4, PIFI, PIL5, PIN1, PIN4, PIN6, PIP1;4, PIP1;5, PIP2A, PIRL9, PK1, PKp3, PLA-I{beta]2, PLAT1, PLC8, PLDP2, PLL3, PLSP1, PMAT2, PME1, PME2, PME3, PME38, PMSR4,
PnsL2, POK2, PP2-A15, PP2-B1, PP2-B11, PP2A-2, PP2C5, PP2CG1, PPa6, PPD1, PR5, PRA1.B1, PRA1.B3, PRA1.E, PREP1, PREP2, PRF1, PRF3, PRF5, PRL1, PRMT10, PRMT3, PRR1, PRS3, PS1,
PSAD-1, PSAD-2, PSAH-1, PSB27, PSBO2, PSBP-1, PSBP-2, PTAC13, PTAC17, PTAC9, PTP1, PUB19, PUB26, PUB29, PUM20, PUP15, PUP4, PXY, PYD1, PYD4, PYL13, PYL4, PYL7, PYRB, QKY,
QWRF2, QWRF6, RABA1g, RABA5d, RAD23C, RALF23, RAP2.1, RAP2.10, RAP2.4, RAP2.6, RAP2.9, RAPTOR1, RAPTOR2, RBE, RBP45B, RBP47C, RBP47C', RCF3, REF6, RFC3, RFO1, RGL3, RHA3A, RHA3B, RHS17,
RLK4, RLP34, RLP51, RLP57, ROH1, ROP9, ROPGEF1, ROS3, RP1, RPSAb, RPT6A, RS2Z32, RS31a, RSH2, RSW10, RSZ22, RUG1, RUP2, RUS1, SAG21, SAP, SAP5, SAUR21, SBTI1.1, SCA3,
SCL8, SCO3, SCR, SDH2-1, SDH2-2, SDN1, SDP1-LIKE, SEC15B, SETH6, SHS1, SHV2, SHW1, SIB1, SIEL, SIM, SK13, SK20, SK21, SK6, sks5, SLD5, SLP2, smB, SOB3, SOM,
SOS5, SP1L4, SPDS1, SPP, SPPL5, SPX3, SQE2, SQE3, SR1, SRF5, SRP3, SRS, SRS7, STE1, STI, STIPL1, STN8, STP1, STP11, STP12, STT3A, SUC1, SULTR1;2, SULTR3;2, SUS2,
SUVH2, SWEET7, SWI3B, SWI3C, SYN1, SYNC1, TAAC, TAF11b, TAF15b, TAG1, TAPX, TBL27, TBL41, TBL45, TBL5, TCP14, TCP15, TCP3, TCP4, TCP8, TDT, TED4, TET12, TET13, TET15,
TH1, THE1, TIC55-II, TIM, TIM23-1, TINY2, TLP-3, TLP11, TLP9, TMAC2, TMM, tny, TOM22-V, TPPB, TPS03, TPS11, TRM10, TRM21, TRM25, TRM27, TRM4, TRP1, TT4, TTA1, TTL4,
U11/U12-31K, UBC10, UBC20, UBP18, UDG4, UGE2, UGT72E2, UGT73C7, UGT89B1, UMAMIT11, UMAMIT2, UMAMIT43-psi, UNE17, UNE18, UP6, VAR3, VAT1, VPS35C, WAG1, WAKL2, WAT1, WAVH1, WDR5a, WOX12, WOX8,
WRKY14, WRKY15, WRKY2, WRKY28, WRKY29, WRKY35, WRKY53, WRKY57, WRKY58, WRKY6, XK-2, XLG2, XND1, XRN2, XSP1, Y14, YLS5, YUC1, ZAT7, ZFP8, ZIP3, ZIP5, ZWI
